GO term: purine nucleobase metabolic process
Species: Candida tropicalis MYA-3404
Database: Gene Ontology annotations
Description: The chemical reactions and pathways involving purine nucleobases, one of the two classes of nitrogen-containing ring compounds found in DNA and RNA, which include adenine and guanine.
Identifier: GO:0006144
Synonyms: purine base metabolic process; purine base metabolism
Parent terms: is a nucleobase metabolic process; is a purine-containing compound metabolic process
Child terms with annotated genes: purine nucleobase catabolic process (1); purine nucleobase biosynthetic process (7); adenine metabolic process (7); guanine metabolic process (1)
Aspect: biological process
Evidence codes: IEA electronic annotation

Genes annotated directly (3):
- ADE2 (phosphoribosylaminoimidazole carboxylase): acts upstream of or within, IEA
- CTRG_01093 (uncharacterized protein): acts upstream of or within, IEA
- CTRG_01840 (uncharacterized protein): acts upstream of or within, IEA

Further genes annotated to more specific terms (7):
ADE1, ADE5,7, ADE8, APT1, BAS1, CTRG_04898, GRF10
